Organism: Candida parapsilosis CDC317
Source: Gene Ontology annotations
Aspect: biological process
Evidence codes: IEA electronic annotation

Genes annotated directly: acts upstream of or within, IEA (10):
CPAR2_503870, ICL1, LYS21, CPAR2_806890, MDH1-1, GAD1, LYS22, MDH1, LEU42, LEU4

Further genes annotated to more specific terms (87):
FAS1, HOM6, ARO4, SHM2, ILV2, CAR2, UGA2, LYS1, ACC1, OLE2, ARO7, CPAR2_701500, THR1, ARG8, ADE1, BAT22, FUM12, FAD3, PYC2, ARO3, GLK1, UGA11, GLN1, CPAR2_207220, GPM2,
FET3, GCV2, CAR1, ARO1, LYS4, CPA1, FAD2, CPAR2_300800, PPT2, CPAR2_807710, MAE1, CPAR2_103670, FAS2, ADE13, PUT1, BAT21, MET2, SNZ1, MIS11, CPAR2_807720, POX1-3, ILV3, GDH3, TPI1, GND1,
LYS9, ADH1, LYS2, CPAR2_105990, MET15, MET6, LAT1, GCV3, LAB5, ACP12, CPAR2_502770, CPAR2_106260, CPAR2_207000, CEM1, MET13, ADE12, ACP1, IDP1, CPAR2_212780, ARG3, CPAR2_100040, CPAR2_104630, SHM1, HEM4, CPAR2_203640,
LYS12, CPAR2_213400, POT1, CPAR2_404160, ECM42, ARG5,6, PXP2, GCV1, OLE1, GLT1, CDC19, DFR1

GO term: carboxylic acid metabolic process
The chemical reactions and pathways involving carboxylic acids, any organic acid containing one or more carboxyl (COOH) groups or anions (COO-).
Identifier: GO:0019752
Synonyms: carboxylic acid metabolism
Parent terms: is a oxoacid metabolic process
Child terms with annotated genes: sulfur amino acid metabolic process (11); arginine metabolic process (6); icosanoid metabolic process (3); aromatic amino acid metabolic process (7); branched-chain amino acid metabolic process (5); monocarboxylic acid metabolic process (29); dicarboxylic acid metabolic process (15); carboxylic acid biosynthetic process (53); carboxylic acid catabolic process (16); uroporphyrinogen III metabolic process (1); tricarboxylic acid metabolic process (1); proteinogenic amino acid metabolic process (42); non-proteinogenic amino acid metabolic process (5)
